GO term: dimethylargininase activity
Species: Gallus gallus
Database: Gene Ontology annotations
Description: Catalysis of the reaction: N(G),N(G)-dimethyl-L-arginine + H2O = dimethylamine + L-citrulline.
Identifier: GO:0016403
Parent terms: is a hydrolase activity, acting on carbon-nitrogen (but not peptide) bonds, in linear amidines
Aspect: molecular function
Evidence codes: IBA biological aspect of ancestor; IEA electronic annotation

Genes annotated directly (1):
- F1NKG5: enables, IBA; IEA
